TRIM10 (Homo sapiens): relations recorded in curated interaction databases

TRIM10 interacts with AMBRA1 (BioGRID) [PMID 26186194]; ANKRD13A (BioGRID) [PMID 33961781]; CEP170 (BioGRID) [PMID 33961781]; EMILIN3 (IntAct/BioGRID) [PMID 26186194, 28514442, 33961781]; EXPH5 (BioGRID) [PMID 33961781]; FAM193B (IntAct/BioGRID) [PMID 26186194, 28514442, 33961781]; GEM (IntAct/BioGRID) [PMID 32296183]; HGS (IntAct/BioGRID) [PMID 32296183]; HSP90AA1 (BioGRID) [PMID 22939624]; HSP90AB1 (IntAct) [PMID 22939624]; IFNAR1 (BioGRID) [PMID 33811647]; IFT140 (BioGRID) [PMID 33961781]; KLHL41 (IntAct/BioGRID) [PMID 26186194, 28514442, 33961781]; LNX1 (IntAct/BioGRID) [PMID 32296183]; MTMR1 (IntAct/BioGRID) [PMID 26186194, 28514442, 33961781]; POLR1A (BioGRID) [PMID 33961781]; POLR1B (BioGRID) [PMID 33961781]; POLRMT (IntAct/BioGRID) [PMID 26186194, 28514442, 33961781]; PRKAB2 (IntAct/BioGRID) [PMID 24722188]; PSMA1 (IntAct/BioGRID) [PMID 25416956, 31515488]; RAD50 (BioGRID) [PMID 33961781]; RICTOR (BioGRID) [PMID 33961781]; SCNM1 (IntAct/BioGRID) [PMID 32296183]; SEMG2 (BioGRID) [PMID 33961781]; SPATS2 (BioGRID) [PMID 33961781].
TRIM10 interacts with TBK1 (IntAct/BioGRID) [PMID 26186194, 28514442, 33961781]; TRIM11 (BioGRID) [PMID 26186194, 33961781]; TRIM35 (IntAct/BioGRID) [PMID 26186194, 28514442, 32296183, 33961781]; TRIM44 (IntAct/BioGRID) [PMID 26186194, 28514442, 32296183, 33961781]; TRMT61B (IntAct/BioGRID) [PMID 26186194, 28514442, 33961781]; TTC23 (IntAct/BioGRID) [PMID 25416956, 31515488]; UBE2D1 (BioGRID) [PMID 21143188]; UBE2D2 (BioGRID) [PMID 21143188]; UBE2D3 (BioGRID) [PMID 21143188]; UBE2D4 (BioGRID) [PMID 21143188]; VWA8 (BioGRID) [PMID 33961781]; WIZ (IntAct/BioGRID) [PMID 26186194, 28514442, 33961781]; YPEL3 (BioGRID) [PMID 32296183]; ZBTB33 (BioGRID) [PMID 26186194]; ZMYM2 (IntAct/BioGRID) [PMID 26186194, 28514442, 33961781]; ZNF148 (IntAct/BioGRID) [PMID 25416956]; ZNF324 (IntAct/BioGRID) [PMID 26186194, 28514442]; ZNF414 (IntAct/BioGRID) [PMID 32296183]; ZNF620 (IntAct/BioGRID) [PMID 32296183]; ZNF624 (IntAct/BioGRID) [PMID 26186194, 28514442, 33961781].